Factor: ALKBH3 (alkB homolog 3, alpha-ketoglutarate dependent dioxygenase)
Species: Homo sapiens
Database: ChIP-Atlas target genes
Method: ChIP-seq peaks within 5 kb of the transcription start site, averaged over public experiments; at most 1,000 genes are listed

Genes ranked by mean peak score (326):
SNAP47, JMJD4, COX16, MNAT1, METTL15, KIF18A, NME1-NME2, NME1, ZNF791, ZNF490, WDR36, KLHL20, EXD2, MAMDC2, NDUFC2-KCTD14, NDUFC2, MTBP, MRPL13, NUF2, CSTF2T, COPS7B, STX16, MRPL21, IGHMBP2, RRP15,
ZSCAN22, RBBP5, DSTYK, SMG8, BMS1, TATDN3, NSL1, CDK5RAP1, USP30, PPIP5K2, GIN1, TACO1, DMAP1, RFXANK, BORCS8, SAR1B, SELENOH, INTS12, GSTCD, AAR2, SSBP1, OPA1, MITD1, NDUFAF1, C8orf33,
BBS1, ZNF165, SEC22B, MRPL44, SPAAR, MTRNR2L2, MSH3, DHFR, ALG10B, SPAG8, HINT2, GRPEL2, C18orf21, CSTPP1, TUT1, NR1H2, DPY19L4, TIMM9, RAG2, KIAA0586, IFTAP, CHCHD2, TMEM41A, NSA2, GFM2,
IPO4, ANAPC5, DNAJC24, DCDC1, ZBTB45, SLC25A21, SLC35A3, MTHFD2L, AQR, RTTN, UTP3, JRK, FRA10AC1, STMN3, RTEL1, MKRN2OS, MKRN2, EIF1AD, BANF1, MRPL39, NDUFS3, MTRNR2L8, KBTBD4, TSLIG3B, SLC39A4,
RPS7, CPSF1, TMEM242, INTS5, C17orf75, TYW1B, TRIP4, NUP107, MTRNR2L10, TVP23B, GTF3C3, PHB2, GOLGA3, TOP3B, EIF3F, MLEC, MRPS31, TXNDC9, EIF5B, MRPL16, RGPD2, RGPD1, SLC33A1, NR1H3, MTIF2,
GABPA, ATP5PF, ACP2, SCAND1, DNAJC25-GNG10, DNAJC25, ITGB3BP, EFCAB7, LSG1, DRG2, STX18, AP3S2, ZNF205, MED23, SLC24A1, INTS14, PRRG2, NOSIP, VPS25, UBE3B, C10orf88, NOP16, HIGD2A, VPS45, POLR3B,
SUPT7L, SLC4A1AP, MTRNR2L1, HEMK1, C3orf18, ZNF770, THAP10, LRRC49, WDR24, TMEM222, USPL1, HMGB1, STOML2, SF3B6, FAM228B, ISY1-RAB43, ISY1, ALKBH3, RPL37, CCAR2, C8orf58, ZMPSTE24, MTOR, SUGCT, MPLKIP,
PDCD6, ZNF579, TNPO3, RBM28, SF3A3, TBC1D19, TEFM, MRPL48, PEX3, NDUFS7, GALK2, COPS2, ADAT2, HDAC8, TMEM101, PSMF1, DCAF10, COPS4, BANP, SLX9, GTF2H4, RAD54L2, NKAP, DCP1A, PPIL1,
COMMD2, CFAP298-TCP10L, CFAP298, C6orf89, SNRPB, MTMR4, SLC25A53, MBTPS2, TOR1AIP2, TOR1AIP1, MPHOSPH10, MCEE, SNRPD3, GUCD1, CCDC97, TIGD6, HMGXB3, DHX33, NFKBIL1, ATP6V1G2, SEC13, RPL29, ZNF846, PCYT1A, FEM1B,
SLC50A1, DPM3, STARD3, GTPBP3, CGGBP1, C3orf38, ANO8, MTRF1, CCNC, TDP2, ACOT13, PSMC2, DNAJC2, ADPRHL1, PIGL, NCOR1, ZC3HC1, WDR83OS, WDR83, MAN2B1, HUS1, GTF2H2C_2, GTF2H2C, ZBTB11, SREK1IP1,
CWC27, ZNF391, THEM4, ECHDC1, YJU2, YBEY, TIGD1, PRORP, PPP2R3C, NMNAT1, NDUFA12, MCM3AP, LZIC, EIF4E2, ZSCAN9, TMEM129, TACC3, MRPS18C, MRPL1, HELQ, ZNF408, FAM168A, UQCC6, ARHGAP1, SLC39A3,
NOL12, BRF2, ALG10, ZNF581, ZNF580, DUX4, CCDC106, WDR11, MAN2C1, TMEM128, RAB18, TEDC1, MRPL3, CRIP1, AURKAIP1, TMA16, PTPN21, PLEKHM3, OPRL1, LKAAEAR1, TTC4, NUP54, KRR1, FAM227B, DTWD1,
SENP1, PFKM, HNRNPA1L2, NOL8, CENPP, MRPL58, SRP19, HSP90AB1, VPS52, RPS18, SLC44A1, ZNF461, ZNF35, ZKSCAN4, NVL, WDR74, MTMR9, AGK, WBP1, TXN2, INO80B, PTCH1, CYSTM1, EEF1AKMT4-ECE2, EEF1AKMT4,
ALG3
